Gene list: Notch signaling pathway
Species: Danio rerio
Database: FishEnrichr library KEGG 2019
Set type: genes taking part in a curated pathway

Genes (59):
- adam17a (ADAM metallopeptidase domain 17a)
- adam17b (ADAM metallopeptidase domain 17b)
- aph1b (aph-1B gamma-secretase subunit)
- cirsr (corepressor of RBPJ and splicing regulator)
- crebbpa (CREB binding lysine acetyltransferase a)
- crebbpb (CREB binding lysine acetyltransferase b)
- ctbp1 (C-terminal binding protein 1)
- ctbp2a (C-terminal binding protein 2a)
- dla (deltaA)
- dlb (deltaB)
- dlc (deltaC)
- dld (deltaD)
- dll4 (delta like canonical Notch ligand 4)
- dtx1 (deltex E3 ubiquitin ligase 1)
- dtx2 (deltex E3 ubiquitin ligase 2)
- dtx3 (deltex E3 ubiquitin ligase 3)
- dtx3lb.2 (deltex E3 ubiquitin ligase 3L b, tandem duplicate 2)
- dvl1a (dishevelled segment polarity protein 1a)
- dvl1b (dishevelled segment polarity protein 1b)
- dvl2 (dishevelled segment polarity protein 2)
- dvl3
- dvl3a (dishevelled segment polarity protein 3a)
- ep300a (EP300 lysine acetyltransferase a)
- ep300b (EP300 lysine acetyltransferase b)
- hdac1 (histone deacetylase 1)
- her12 (hairy-related 12)
- her15.1 (hairy and enhancer of split-related 15, tandem duplicate 1)
- her15.2 (hairy and enhancer of split-related 15, tandem duplicate 2)
- hes1 (hes family bHLH transcription factor 1)
- hes4 (hes family bHLH transcription factor 4)
- jag1a (jagged canonical Notch ligand 1a)
- jag1b (jagged canonical Notch ligand 1b)
- jag2a (jagged canonical Notch ligand 2a)
- jag2b (jagged canonical Notch ligand 2b)
- kat2a (lysine acetyltransferase 2A)
- kat2b (lysine acetyltransferase 2B)
- lfng (LFNG O-fucosylpeptide 3-beta-N-acetylglucosaminyltransferase)
- maml1 (mastermind-like transcriptional coactivator 1)
- maml2 (mastermind like transcriptional coactivator 2)
- maml3 (mastermind-like transcriptional coactivator 3)
- mfng (MFNG O-fucosylpeptide 3-beta-N-acetylglucosaminyltransferase)
- ncor2 (nuclear receptor corepressor 2)
- ncstn (nicastrin)
- notch1a (notch receptor 1a)
- notch1b (notch receptor 1b)
- notch2 (notch receptor 2)
- notch3 (notch receptor 3)
- numb (NUMB endocytic adaptor protein)
- numbl (NUMB like endocytic adaptor protein)
- psen1 (presenilin 1)
- psen2 (presenilin 2)
- psenen (presenilin enhancer, gamma-secretase subunit)
- rbpja (recombination signal binding protein for immunoglobulin kappa J region a)
- rbpjb (recombination signal binding protein for immunoglobulin kappa J region b)
- rbpjl (recombination signal binding protein for immunoglobulin kappa J region-like)
- rfng (RFNG O-fucosylpeptide 3-beta-N-acetylglucosaminyltransferase)
- snw1 (SNW domain containing 1)
- tle3a (TLE family member 3, transcriptional corepressor a)
- zgc:114200 (zgc:114200)
